Organism: Homo sapiens
Source: Harmonizome dataset Pathway Commons Protein-Protein Interactions
Set type: interacting protein
Association: protein-protein associations from low-throughput or high-throughput protein-protein interaction data
Measurement: association by data aggregation

Genes (558):
AATF, ABCB6, ABCE1, ABRAXAS2, ACACA, ACACB, ACOT8, ADRM1, AGK, AHCYL1, AHCYL2, AIFM1, AIP, AKAP8L, ALB, ALG1, AMBRA1, ANKRD13A, ANKRD28, ANKRD44, AP1G1, APC, ARHGEF2, ASPH, ASPRV1,
ATAD3A, ATG7, ATP1A1, ATP2A2, ATP5F1A, ATP5F1C, ATP5MF, ATP5MK, ATP5PO, ATXN10, AURKB, BAG2, BAG3, BAG6, BIN1, BIRC2, BRCA2, BSG, CACYBP, CAD, CALML3, CALML5, CALU, CAND1, CANX,
CAPZA1, CBFB, CCDC47, CCDC59, CCDC85C, CCT2, CCT3, CCT4, CCT5, CCT6A, CCT7, CCT8, CD2BP2, CDC42EP1, CDIPT, CDK1, CDSN, CEP192, CEP250, CEPT1, CFL1, CHD4, CHUK, CLN6, CLPB,
CLPP, CLPX, CLTC, CNNM3, COPA, COPB1, COPG1, COPG2, COQ8A, COXFA4, CSE1L, CSTF1, CTSB, CUL2, CUL3, CUL5, CYB5R3, CYCS, DARS1, DAZAP2, DCAF1, DCAF11, DDB1, DDOST, DDX17,
DDX5, DDX6, DHX9, DIABLO, DIMT1, DLX4, DLX5, DNAAF5, DNAJA1, DNAJA2, DNAJA3, DNAJA4, DNAJB1, DNAJB11, DNAJB2, DNAJB4, DNAJB5, DNAJB6, DPM1, DSC1, DYNC1H1, DZIP3, ECHDC1, ECPAS, EIF3B,
EIF3E, EIF3H, EIF3I, EIF3J, ELOB, ELOC, EMD, ENTR1, EP300, EPRS1, EPS8, ERCC1, ERCC4, ERP44, ESYT2, F7, FABP5, FAF2, FAM193A, FAM27E3, FANCI, FAR1, FASN, FBF1, FBXO7,
FKBP5, FKBP8, FLG, FLNC, FOXK1, FOXK2, GANAB, GATAD2A, GBF1, GCDH, GCN1, GET4, GLUD1, GPR135, GPRASP2, GPS2, GRPEL1, GTF3C1, GTF3C3, GTF3C5, GTF3C6, H1-10, H1-3, H2BC7, HACD3,
HACL2, HADHA, HAUS5, HAX1, HDAC3, HEATR1, HECTD1, HIGD1A, HIVEP1, HNRNPA0, HNRNPA1, HNRNPA2B1, HNRNPAB, HNRNPCL1, HNRNPD, HNRNPF, HNRNPH1, HNRNPK, HNRNPM, HNRNPR, HNRNPU, HP, HSD17B12, HSPA1B, HSPA4,
HSPA4L, HSPA5, HSPA8, HSPB1, HSPBP1, HSPD1, HSPH1, HUWE1, HYOU1, IARS1, IFIH1, IGHA1, IGHM, IGKV1-5, IGLC1, ILF3, ILK, IMMT, IMPDH2, IPO7, IQGAP2, IQSEC1, IRAK1, IRAK2, IRS4,
ITCH, KDELR2, KEAP1, KHDRBS1, KPNA1, KPNA2, KPNA3, KPNA4, KRI1, KRT4, LAGE3, LARS1, LDHB, LETM1, LIMS1, LIMS2, LONP1, LPCAT1, LRPPRC, LYPLAL1, LZTR1, MAD2L1, MAGED2, MAIP1, MAP3K7,
MAPK10, MAPK3, MAPK6, MAPK8, MAPK9, MARS1, MAT2A, MBD3, MGME1, MICOS13, MKLN1, MLF2, MPC1, MSH2, MSX2, MTA1, MTA2, MTHFD1L, MTHFD2, MTMR3, MYH11, MYO1C, NCAPD3, NCOR1, NDUFA10,
NDUFA8, NDUFA9, NDUFS3, NEDD4L, NEDD8, NEK4, NFATC4, NGF, NGFR, NIPSNAP1, NIPSNAP2, NISCH, NOC2L, NOD1, NONO, NOTCH2, NREP, NRF1, NT5DC2, NTRK1, NUCLEOLIN, NUDC, NUMBL, NUP153, NUP160,
NUP205, NUP50, NUP93, OSBPL8, OSGEP, P4HA1, P4HA2, PARVA, PARVB, PCBP2, PCCA, PCCB, PCK1, PCNA, PEG10, PELO, PFKP, PGAM5, PGRMC1, PHB1, PHB2, PI4KA, PIK3R1, PIK3R2, PIK3R3,
PITX1, PJA1, PJA2, PLEKHG1, PLK1, PNKD, POLDIP2, POLR2B, POLR2H, PPP1R9A, PPP1R9B, PPP2CA, PPP2R3A, PPP2R5C, PPP2R5E, PPP3CB, PPP5C, PPP6C, PPP6R1, PPP6R2, PPP6R3, PRKAB2, PRKCI, PRKDC, PRPF8,
PSMB6, PSMC2, PSMC5, PSMD2, PSMD3, PTBP1, PTGES3, QARS, RAB1B, RAB7A, RAD21, RAD50, RAF1, RANBP9, RANGAP1, RARS1, RASSF8, RBBP7, RBFOX1, RCN1, RCN2, RFC3, RFX1, RHBDD2, RHOT1,
RHOT2, RLIM, RNF185, RNF7, ROR2, RPL10, RPL12, RPL13, RPL17, RPL18, RPL21, RPL22, RPL23, RPL24, RPL29, RPL3, RPL31, RPL5, RPL6, RPL7, RPL7A, RPL8, RPLP0, RPLP1, RPN1,
RPN2, RPS13, RPS16, RPS17, RPS18, RPS2, RPS23, RPS27, RPS3A, RPS6, RPS7, RPS8, RPS9, RSL1D1, RSU1, RUVBL1, RUVBL2, S100A11, S100A8, SCO2, SDF2L1, SDF4, SDHA, SEC13, SEC16A,
SEC22B, SEC61A1, SEC61B, SERBP1, SERPINA1, SERPINB4, SERPINB5, SET, SF3B1, SF3B2, SF3B3, SFPQ, SHKBP1, SIRT7, SLC16A1, SLC1A5, SLC25A1, SLC25A10, SLC25A11, SLC25A12, SLC25A13, SLC25A19, SLC25A21, SLC25A22, SLC25A3,
SLC25A33, SLC25A4, SLC25A6, SLC2A1, SLC39A7, SLC3A2, SLC7A5, SLX4, SLX4IP, SMC1A, SMC3, SMC4, SNRNP200, SNRPA, SNRPB2, SNRPD2, SNRPF, SNX18, SPTLC1, SQSTM1, SRPRB, SRSF1, SSBP1, SSR1, SSR3,
SSR4, STAT1, STAT2, STAT3, STIP1, STT3A, STUB1, SYNCRIP, TAB1, TARDBP, TARS2, TBK1, TBKBP1, TBL1XR1, TCAF1, TCP1, TECR, TELO2, TF, TGM3, THOC2, TIMM13, TIMM23, TIMM44, TIMM50,
TIMMDC1, TMED10, TMEM33, TMPO, TOLLIP, TOM1L1, TOMM22, TOMM70, TP53, TRABD, TRAF4, TRAFD1, TRAP1, TRIM28, TRIM32, TRIM41, TUBA1A, TUBA1B, TUBA1C, TUBA4A, TUBB, TUBB2B, TUBB3, TUBB4A, TUBB4B,
TUBB6, UBC, UBD, UBE2O, UBE2S, UBR5, UNC5A, USP10, USP7, USP9X, VCP, VDAC1, VIM, VKORC1, WDR6, WDR77, WIPI2, WRNIP1, XIAP, XPO1, XPO5, XPOT, XRCC5, XRCC6, YTHDC2,
YWHAB, YWHAE, YWHAG, YWHAH, YWHAQ, YWHAZ, ZNF568, ZYX

Set: MAGED1
melanoma antigen family D1. This gene is a member of the melanoma antigen gene (MAGE) family. Most of the genes of this family encode tumor specific antigens that are not expressed in normal adult tissues except testis. Although the protein encoded by this gene shares strong homology with members of the MAGE family, it is expressed in almost all normal adult tissues. This gene has been demonstrated to be involved in the p75 neurotrophin receptor mediated programmed cell death pathway. Three transcript variants encoding two different isoforms have been found for this gene. [provided by RefSeq, Jul 2008] (NCBI Entrez Gene Database, 9500)
Link: http://www.ncbi.nlm.nih.gov/gene/9500
